# antigen receptor-mediated signaling pathway

Organism: Homo sapiens
Source: Harmonizome dataset GO Biological Process Annotations 2025
Set type: biological process
Association: gene-biological process associations from curated gene annotations
Measurement: association by literature curation

A series of molecular signals initiated by the cross-linking of an antigen receptor on a B or T cell. (Gene Ontology, GO_0050851)

Genes (115):
BANK1, BCAR1, BCL10, BCL2, BLK, BLNK, BMX, BTK, BTN1A1, BTN2A1, BTN2A2, BTN3A1, BTN3A2, BTN3A3, BTNL2, BTNL3, BTNL8, BTNL9, CD19, CD247, CD276, CD28, CD38, CD3D, CD3E,
CD79A, CD79B, CD8A, CD8B, CLSTN1, CSK, CTLA4, DENND1B, EIF2B1, EIF2B2, EIF2B3, EIF2B4, EIF2B5, ERMAP, FCHO1, FYB1, FYB2, FYN, GATA3, HHLA2, HLA-A, HLA-DQB2, HLA-DRB1, HLA-DRB3, ICOSLG,
IGL, IKBKB, IKBKG, INPP5D, ITK, KHDRBS1, LAX1, LCK, LCP2, LIME1, MALT1, MAP3K7, MEF2C, MNDA, MOG, MS4A1, NCKAP1L, NCOR2, NFAM1, NFATC2, NFKBID, NFKBIZ, PDE4B, PDE4D, PIK3CA,
PLCG1, PLCG2, PLEKHA1, PRAM1, PRKCB, PRKD2, PTPN22, PTPRC, PTPRJ, RBCK1, RC3H1, RC3H2, RFTN1, RIPK2, RNF31, SH2B2, SKAP1, SLA2, SLC39A6, SLC7A8, SPG21, SPNS1, SPPL3, STOML2, SYK,
TARP, TEC, THEMIS, THEMIS2, THY1, TNFRSF21, TRAF6, TXK, UBE2N, VAV3, VTCN1, WNK1, ZAP70, ZC3H12A, ZNF683

Link: http://amigo.geneontology.org/amigo/term/GO:0050851
